Spongiotro phoblast, Placenta
Mus musculus, CellMarker 2.0

Cell Ontology: CL:0002499
Papers: Mouse totipotent stem cells capturedand maintained through spliceosomal repression. Cell 2021 (PMID 33991488)
Tissue: Placenta
Condition: normal

Marker genes (3):
- Tpbpa (trophoblast specific protein alpha): experiment (PMID 33991488)
- Prl8a8 (prolactin family 8, subfamily a, member 81): experiment (PMID 33991488)
- Prl3b1 (prolactin family 3, subfamily b, member 1): experiment (PMID 33991488)
